Organism: Homo sapiens
Source: Harmonizome dataset HPO Gene-Disease Associations
Set type: phenotype
Association: gene-phenotype associations by mapping disease genes to disease phenotypes
Measurement: association by data aggregation

Genes (66):
- BSCL2 (BSCL2 lipid droplet biogenesis associated, seipin)
- ACTA2 (actin alpha 2, smooth muscle)
- IL10 (interleukin 10)
- WRN (WRN RecQ like helicase)
- CALR (calreticulin)
- SLC2A10 (solute carrier family 2 member 10)
- GTF2IRD1 (GTF2I repeat domain containing 1)
- MYH11 (myosin heavy chain 11)
- CBS (cystathionine beta-synthase)
- PPARG (peroxisome proliferator activated receptor gamma)
- MEFV (MEFV innate immunity regulator, pyrin)
- SH2B3 (SH2B adaptor protein 3)
- HGD (homogentisate 1,2-dioxygenase)
- APOA1 (apolipoprotein A1)
- C4A (complement C4A (Chido/Rodgers blood group))
- GTF2I (general transcription factor IIi)
- TLR4 (toll like receptor 4)
- TNFRSF1A (TNF receptor superfamily member 1A)
- CLIP2 (CAP-Gly domain containing linker protein 2)
- MPL (MPL proto-oncogene, thrombopoietin receptor)
- ABCG8 (ATP binding cassette subfamily G member 8)
- IDUA (alpha-L-iduronidase)
- ABCG5 (ATP binding cassette subfamily G member 5)
- CTLA4 (cytotoxic T-lymphocyte associated protein 4)
- RFC2 (replication factor C subunit 2)
- NOD2 (nucleotide binding oligomerization domain containing 2)
- HLA-B (major histocompatibility complex, class I, B)
- TBL2 (transducin beta like 2)
- ABCC6 (ATP binding cassette subfamily C member 6)
- MLX (MAX dimerization protein MLX)
- ENPP1 (ectonucleotide pyrophosphatase/phosphodiesterase 1)
- AGPAT2 (1-acylglycerol-3-phosphate O-acyltransferase 2)
- TET2 (tet methylcytosine dioxygenase 2)
- ABCA1 (ATP binding cassette subfamily A member 1)
- BRAF (B-Raf proto-oncogene, serine/threonine kinase)
- AKT2 (AKT serine/threonine kinase 2)
- GLB1 (galactosidase beta 1)
- IL12B (interleukin 12B)
- MYH9 (myosin heavy chain 9)
- FOS (Fos proto-oncogene, AP-1 transcription factor subunit)
- PRTN3 (proteinase 3)
- GLA (galactosidase alpha)
- RAF1 (Raf-1 proto-oncogene, serine/threonine kinase)
- IL23R (interleukin 23 receptor)
- LIMK1 (LIM domain kinase 1)
- LMNA (lamin A/C)
- JAK2 (Janus kinase 2)
- CYP27A1 (cytochrome P450 family 27 subfamily A member 1)
- PTEN (phosphatase and tensin homolog)
- CAV1 (caveolin 1)
- ELN (elastin)
- SERPIND1 (serpin family D member 1)
- ZMPSTE24 (zinc metallopeptidase STE24)
- LPL (lipoprotein lipase)
- KCNJ5 (potassium inwardly rectifying channel subfamily J member 5)
- BAZ1B (bromodomain adjacent to zinc finger domain 1B)
- APOB (apolipoprotein B)
- APOE (apolipoprotein E)
- PTPN11 (protein tyrosine phosphatase non-receptor type 11)
- HLA-DPB1 (major histocompatibility complex, class II, DP beta 1)
- LIPC (lipase C, hepatic type)
- IL12RB2 (interleukin 12 receptor subunit beta 2)
- LCAT (lecithin-cholesterol acyltransferase)
- TP53 (tumor protein p53)
- PTPN22 (protein tyrosine phosphatase non-receptor type 22)
- STAT4 (signal transducer and activator of transcription 4)

Gene set: abnormality of the coronary arteries
An abnormality of the coronary arteries. (Human Phenotype Ontology, HP_0006704)
Link: http://compbio.charite.de/hpoweb/showterm?id=HP:0006704
